# KLRD1

Organism: Homo sapiens
Source: Harmonizome dataset Pathway Commons Protein-Protein Interactions
Set type: interacting protein
Association: protein-protein associations from low-throughput or high-throughput protein-protein interaction data
Measurement: association by data aggregation

killer cell lectin-like receptor subfamily D, member 1. Natural killer (NK) cells are a distinct lineage of lymphocytes that mediate cytotoxic activity and secrete cytokines upon immune stimulation. Several genes of the C-type lectin superfamily, including members of the NKG2 family, are expressed by NK cells and may be involved in the regulation of NK cell function. KLRD1 (CD94) is an antigen preferentially expressed on NK cells and is classified as a type II membrane protein because it has an external C terminus. Three transcript variants encoding two different isoforms have been found for this gene. [provided by RefSeq, Jul 2008] (NCBI Entrez Gene Database, 3824)

Genes (94):
- ABI2 (abl interactor 2)
- PLCG2 (phospholipase C gamma 2)
- FGFR2 (fibroblast growth factor receptor 2)
- BTK (Bruton tyrosine kinase)
- KLRC3 (killer cell lectin like receptor C3)
- FGF23 (fibroblast growth factor 23)
- MYO18A (myosin XVIIIA)
- FCGR3A (Fc gamma receptor IIIa)
- CYFIP2 (cytoplasmic FMR1 interacting protein 2)
- KL (klotho)
- FGF6 (fibroblast growth factor 6)
- IGLC1 (immunoglobulin lambda constant 1)
- VAV1 (vav guanine nucleotide exchange factor 1)
- HLA-E (major histocompatibility complex, class I, E)
- FGFR4 (fibroblast growth factor receptor 4)
- BAIAP2 (BAR/IMD domain containing adaptor protein 2)
- PDPK1 (3-phosphoinositide dependent protein kinase 1)
- IGHG2 (immunoglobulin heavy constant gamma 2 (G2m marker))
- FGF22 (fibroblast growth factor 22)
- FGF8 (fibroblast growth factor 8)
- CEP43 (centrosomal protein 43)
- TXK (TXK tyrosine kinase)
- BCR (BCR activator of RhoGEF and GTPase)
- FCGR2A (Fc gamma receptor IIa)
- FGF2 (fibroblast growth factor 2)
- TRIM24 (tripartite motif containing 24)
- FGF4 (fibroblast growth factor 4)
- BRK1 (BRICK1 subunit of SCAR/WAVE actin nucleating complex)
- ABI1 (abl interactor 1)
- WASF1 (WASP family member 1)
- IGLC3 (immunoglobulin lambda constant 3 (Kern-Oz+ marker))
- IGLC6 (immunoglobulin lambda constant 6)
- GAB2 (GRB2 associated binding protein 2)
- CD80 (CD80 molecule)
- ZMYM2 (zinc finger MYM-type containing 2)
- ITK (IL2 inducible T cell kinase)
- VAV3 (vav guanine nucleotide exchange factor 3)
- LAT2 (linker for activation of T cells family member 2)
- CD247 (CD247 molecule)
- IGKC (immunoglobulin kappa constant)
- GAB1 (GRB2 associated binding protein 1)
- CD86 (CD86 molecule)
- SHC1 (SHC adaptor protein 1)
- KLB (klotho beta)
- FGFR3 (fibroblast growth factor receptor 3)
- FGF19 (fibroblast growth factor 19)
- IGKV4-1 (immunoglobulin kappa variable 4-1)
- IGLC2 (immunoglobulin lambda constant 2)
- WASF3 (WASP family member 3)
- FGF3 (fibroblast growth factor 3)
- AKT2 (AKT serine/threonine kinase 2)
- IGHG1 (immunoglobulin heavy constant gamma 1 (G1m marker))
- NCKAP1 (NCK associated protein 1)
- LAT (linker for activation of T cells)
- GRB2 (growth factor receptor bound protein 2)
- KLRC1 (killer cell lectin like receptor C1)
- AKT1 (AKT serine/threonine kinase 1)
- KLRC2 (killer cell lectin like receptor C2)
- TEC (tec protein tyrosine kinase)
- IGHG3 (immunoglobulin heavy constant gamma 3 (G3m marker))
- IGKV1-5 (immunoglobulin kappa variable 1-5)
- FGF5 (fibroblast growth factor 5)
- TYROBP (transmembrane immune signaling adaptor TYROBP)
- FGFR1 (fibroblast growth factor receptor 1)
- CPSF6 (cleavage and polyadenylation specific factor 6)
- FGF17 (fibroblast growth factor 17)
- FCGR1A (Fc gamma receptor Ia)
- FGF18 (fibroblast growth factor 18)
- SOS1 (SOS Ras/Rac guanine nucleotide exchange factor 1)
- FGF16 (fibroblast growth factor 16)
- RAC1 (Rac family small GTPase 1)
- CD3G (CD3 gamma subunit of T-cell receptor complex)
- WASF2 (WASP family member 2)
- FGF7 (fibroblast growth factor 7)
- GRAP2 (GRB2 related adaptor protein 2)
- CD28 (CD28 molecule)
- CUX1 (cut like homeobox 1)
- LCK (LCK proto-oncogene, Src family tyrosine kinase)
- HLA-G (major histocompatibility complex, class I, G)
- SYK (spleen associated tyrosine kinase)
- LCP2 (lymphocyte cytosolic protein 2)
- PLCG1 (phospholipase C gamma 1)
- FGFR1OP2 (FGFR1 oncogene partner 2)
- FGF9 (fibroblast growth factor 9)
- VAV2 (vav guanine nucleotide exchange factor 2)
- LRRFIP1 (LRR binding FLII interacting protein 1)
- AKT3 (AKT serine/threonine kinase 3)
- FYN (FYN proto-oncogene, Src family tyrosine kinase)
- IGHG4 (immunoglobulin heavy constant gamma 4 (G4m marker))
- FGF20 (fibroblast growth factor 20)
- RHOA (ras homolog family member A)
- FGF1 (fibroblast growth factor 1)
- CNTRL (centriolin)
- FGF10 (fibroblast growth factor 10)

Link: http://www.ncbi.nlm.nih.gov/gene/3824
